Structure: thrombocyte
Species: Danio rerio
Database: Alliance of Genome Resources curated wild-type expression
Description: A nucleated blood cell involved in coagulation, typically seen in birds and other non-mammalian vertebrates.
Identifier: ZFA:0009323
Synonyms: thrombocytes
Parent terms: is a blood cell; is a myeloid cell
Aspect: zebrafish anatomy

Genes expressed here (12):
- f2r (coagulation factor II thrombin receptor): (Adult, RT-PCR) PMID:20037653
- f2r2.2 (coagulation fac2tor II thrombin receptor 2): (Adult, RT-PCR) PMID:20037653
- f2rl1.1 (F2R like trypsin receptor 1, tandem duplicate 1): (Adult, RT-PCR) PMID:20037653
- f2rl1.2 (F2R like trypsin receptor 1, tandem duplicate 2): (Adult, RT-PCR) PMID:20037653
- gpr34l (G protein-coupled receptor 34 like): (Larval:Days 7-13, immunohistochemistry) PMID:29270984; (Adult, RT-PCR) PMID:29270984; 1 more
- itga2b (integrin subunit alpha 2b): (Adult, RT-PCR) PMID:20045356; (Larval:Protruding-mouth, RNA in situ) PMID:21901140
- mpl (MPL proto-oncogene, thrombopoietin receptor): (Larval:Day 5, RNA in situ) PMID:27811851; (Larval:Day 4, RNA in situ) PMID:21079614; 1 more
- slc4a1a (solute carrier family 4 member 1a (Diego blood group)): (Larval:Day 4, RNA in situ) PMID:21079614
- vwf (von Willebrand factor): (Adult, immunohistochemistry) PMID:21035359; (Adult, RT-PCR) PMID:21035359
- wasa (WASP actin nucleation promoting factor a): (Larval:Protruding-mouth, RNA in situ) PMID:18782862
- wasb (WASP actin nucleation promoting factor b): (Larval:Protruding-mouth, RNA in situ) PMID:18782862
- zfpm1 (zinc finger protein, FOG family member 1): (Larval:Day 4, RNA in situ) PMID:29702404
